Organism: Schizosaccharomyces pombe
Source: Gene Ontology annotations
Aspect: molecular function
Evidence codes: IBA biological aspect of ancestor; IEA electronic annotation; IGI genetic interaction; ISS sequence or structural similarity

Genes annotated directly (1):
- alg10 (dolichyl-phosphate-glucose--glycolipid alpha-glucosyltransferase Alg10): enables, IGI with gls1 (part of dolichol-linked oligosaccharide biosynthetic process) PMID:30389790; IEA; ISS; IBA

GO term: dolichyl pyrophosphate Glc2Man9GlcNAc2 alpha-1,2-glucosyltransferase activity
Catalysis of the addition of the third glucose residue to the lipid-linked oligosaccharide precursor for N-linked glycosylation; the transfer of glucose from dolichyl phosphate glucose (Dol-P-Glc) on to the lipid-linked oligosaccharide Glc(2)Man(9)GlcNAc(2)-PP-Dol.
Identifier: GO:0106073
Parent terms: is a dolichyl-phosphate-glucose-glycolipid alpha-glucosyltransferase activity
